Organism: Candida albicans SC5314
Source: Candida Genome Database phenotype annotations

Genes whose perturbation gives this phenotype (1):
- TOR1 (phosphatidylinositol kinase-related protein kinase): reduction of function, heterozygous diploid, classical genetics, repressing conditions (+doxycycline) PMID:35687592

Phenotype: utilization of nitrogen source: decreased rate (glutamine)
Parent terms: is a utilization of nitrogen source: decreased rate
